Organism: Arabidopsis thaliana
Source: Gene Ontology annotations
Aspect: biological process
Evidence codes: IEP expression pattern; IMP mutant phenotype

Genes annotated directly (10):
- SRD2 (snRNA activating complex family protein): involved in, IEP PMID:16098103
- RR10 (response regulator 10): acts upstream of or within, IMP PMID:23482873
- RR1 (response regulator 1): acts upstream of or within, IMP PMID:23482873
- AT1G53885 (linoleate 9S-lipoxygenase-4 protein, putative (DUF581)): acts upstream of or within, IEP PMID:16832061
- PLS (polari): involved in, IEP PMID:9368412
- UF3GT (UDP-glucose:flavonoid 3-o-glucosyltransferase): involved in, IEP PMID:22699753
- RR2 (response regulator 2): acts upstream of or within, IMP PMID:23482873
- AT1G19200 (cyclin-dependent kinase, putative (DUF581)): acts upstream of or within, IEP PMID:16832061
- RR12 (response regulator 12): acts upstream of or within, IMP PMID:23482873
- AT5G50915 (basic helix-loop-helix (bHLH) DNA-binding superfamily protein): involved in, IEP PMID:33909905

Further genes annotated to more specific terms (66):
ABCG14 AHP1 AHP2 AHP3 AHP4 AHP5 ALL1 APRR4 APRR8 ARR11 ARR15 ARR3 ARR4 ARR6 ARR7 ARR9 ASL9 AT1G58460 AT1G68360 AT2G07440 AT3G30580 AT4G04402 AT4G33800 AT5G19710 AT5G38790
AUF1 BRX CGA1 CKI1 EER4 GNC HK2 HK3 HK5 HP6 KNAT2 LBD4 NAC067 NAC069 NTM1 PKL PRR3 PRR5 PRR7 PRR9 RAP2.4 RR13 RR14 RR16 RR17
RR18 RR19 RR20 RR21 RR22 RR23 RR3 RR5 SOB5 SOFL1 SOFL2 SPY TOC1 WOL ZFP5 ZFP6

GO term: cellular response to cytokinin stimulus
Any process that results in a change in state or activity of a cell (in terms of movement, secretion, enzyme production, gene expression, etc.) as a result of a cytokinin stimulus.
Identifier: GO:0071368
Parent terms: is a response to cytokinin; is a cellular response to hormone stimulus
Child terms with annotated genes: cytokinin-activated signaling pathway (70)
